GO term: glucokinase activity
Species: Candida dubliniensis CD36
Database: Gene Ontology annotations
Description: Catalysis of the reaction: ATP + D-glucose = ADP + D-glucose-6-phosphate.
Identifier: GO:0004340
Parent terms: is a hexokinase activity
Aspect: molecular function
Evidence codes: IEA electronic annotation

Genes annotated directly (2):
- HXK2 (hexokinase 2): enables, IEA
- GLK4 (Glk4p): enables, IEA
